Organism: Homo sapiens
Source: Harmonizome dataset COSMIC Cell Line Gene CNV Profiles
Set type: cell line
Association: gene-cell line associations by copy number variation of gene across cell lines
Measurement: copy number variation by microarray

Low copy number (4):
- GPBP1 (GC-rich promoter binding protein 1)
- KIF16B (kinesin family member 16B)
- B2M (beta-2-microglobulin)
- TRIM69 (tripartite motif containing 69)

Gene list: HCC-366
